plasmalogen synthase activity
Gallus gallus, Gene Ontology annotations

Catalysis of the reaction: 1-O-(1Z-alkenyl)-sn-glycero-3-phosphocholine + an acyl-CoA = 1-O-(1Z-alkenyl)-2-acyl-sn-glycero-3-phosphocholine + CoA.

Identifier: GO:0047159
Parent terms: is a acyltransferase activity, transferring groups other than amino-acyl groups
Aspect: molecular function
Evidence codes: IEA electronic annotation

Genes annotated directly (2):
- LPCAT1 (lysophosphatidylcholine acyltransferase 1): enables, IEA
- MBOAT2 (membrane bound O-acyltransferase domain containing 2): enables, IEA
